Organism: Rattus norvegicus
Source: Gene Ontology annotations
Aspect: molecular function
Evidence codes: IBA biological aspect of ancestor; IEA electronic annotation; ISO sequence orthology; ISS sequence or structural similarity

Genes annotated directly (8):
- Nlrp3 (NLR family, pyrin domain containing 3): enables, ISO
- Timm50 (translocase of inner mitochondrial membrane 50): enables, IEA; ISO
- Nlrp1a (NLR family, pyrin domain containing 1A): enables, ISS; IBA; ISO
- Pycard (PYD and CARD domain containing): enables, IBA
- Bad (BCL2-associated agonist of cell death): enables, ISS; IBA; ISO
- Aim2 (absent in melanoma 2): enables, IEA; ISO
- Nlrp1b (NLR family, pyrin domain containing 1B): enables, IBA
- Hspd1 (heat shock protein family D (Hsp60) member 1): enables, ISO

GO term: cysteine-type endopeptidase activator activity
Binds to and increases the activity of a cysteine-type endopeptidase.
Identifier: GO:0140608
Parent terms: is a endopeptidase activator activity
